Gene group: Oxidative phosphorylation groups (OXPHOS-CG)
Species: Drosophila melanogaster
Database: FlyBase gene groups
Identifier: FBgg0001853
Child terms with annotated genes: Mitochondrial oxphos complex variants (OXPHOS-V) (117); Oxidative phosphorylation functional groups (OXPHOS) (97)

Mitochondrial oxphos complex variants (OXPHOS-V) (117):
ATPsynB, ATPsynbeta, ATPsynbetaL, ATPsynC, ATPsynCF6, ATPsynCF6L, ATPsynD, ATPsyndelta, ATPsynE, ATPsynepsilonL, ATPsynF, ATPsynG, ATPsyngamma, ATPsynGL, ATPsynO, blw, CG15458, CG15459, CG17300, CG40472, COX4, COX4L, COX5A, COX5B, COX5BL,
COX6AL, COX6AL2, COX6B, COX6CL, COX7A, COX7AL, COX7AL2, COX7B, COX7C, COX7CL, COX8, cype, Cyt-c1, Cyt-c1L, knon, levy, mt:ATPase6, mt:ATPase8, mt:CoI, mt:CoII, mt:CoIII, mt:Cyt-b, mt:ND1, mt:ND2, mt:ND3,
mt:ND4, mt:ND4L, mt:ND5, mt:ND6, ND-13A, ND-13B, ND-15, ND-18, ND-19, ND-20, ND-20L, ND-23, ND-24, ND-24L, ND-30, ND-39, ND-42, ND-49, ND-49L, ND-51, ND-51L1, ND-51L2, ND-75, ND-ACP, ND-AGGG,
ND-ASHI, ND-B12, ND-B14, ND-B14.5A, ND-B14.5AL, ND-B14.5B, ND-B14.7, ND-B15, ND-B16.6, ND-B17, ND-B17.2, ND-B18, ND-B22, ND-B8, ND-MLRQ, ND-MNLL, ND-MWFE, ND-PDSW, ND-SGDH, NdufA3, NdufV3, Neb-cGP, NP15.6, ox, RFeSP,
SdhA, SdhAL, SdhB, SdhBL, SdhC, SdhCL, SdhD, sun, UQCR-11, UQCR-11L, UQCR-14, UQCR-14L, UQCR-6.4, UQCR-6.4L, UQCR-C1, UQCR-C2, UQCR-Q

Oxidative phosphorylation functional groups (OXPHOS) (97):
CG40472, COX4, COX4L, COX5A, COX5B, COX5BL, COX6AL, COX6AL2, COX6B, COX6CL, COX7A, COX7AL, COX7AL2, COX7B, COX7C, COX7CL, COX8, cype, Cyt-c-d, Cyt-c-p, Cyt-c1, Cyt-c1L, Etfb, levy, mt:CoI,
mt:CoII, mt:CoIII, mt:Cyt-b, mt:ND1, mt:ND2, mt:ND3, mt:ND4, mt:ND4L, mt:ND5, mt:ND6, ND-13A, ND-13B, ND-15, ND-18, ND-19, ND-20, ND-20L, ND-23, ND-24, ND-24L, ND-30, ND-39, ND-42, ND-49, ND-49L,
ND-51, ND-51L1, ND-51L2, ND-75, ND-ACP, ND-AGGG, ND-ASHI, ND-B12, ND-B14, ND-B14.5A, ND-B14.5AL, ND-B14.5B, ND-B14.7, ND-B15, ND-B16.6, ND-B17, ND-B17.2, ND-B18, ND-B22, ND-B8, ND-MLRQ, ND-MNLL, ND-MWFE, ND-PDSW, ND-SGDH,
NdufA3, NdufV3, NP15.6, ox, RFeSP, SdhA, SdhAL, SdhB, SdhBL, SdhC, SdhCL, SdhD, UQCR-11, UQCR-11L, UQCR-14, UQCR-14L, UQCR-6.4, UQCR-6.4L, UQCR-C1, UQCR-C2, UQCR-Q, wal
